Organism: Homo sapiens
Source: miEAA, GO Annotations indirect mature

microRNAs (941):
hsa-miR-4733-3p, hsa-miR-610, hsa-miR-328-3p, hsa-miR-642a-5p, hsa-miR-339-5p, hsa-miR-6515-3p, hsa-miR-4436a, hsa-miR-3155b, hsa-miR-375-3p, hsa-miR-548ae-3p, hsa-miR-6863, hsa-miR-4650-3p, hsa-miR-4533, hsa-miR-4687-5p, hsa-miR-675-5p, hsa-miR-592, hsa-miR-8057, hsa-miR-21-5p, hsa-miR-451b, hsa-miR-140-3p, hsa-let-7a-3p, hsa-miR-548aj-3p, hsa-miR-935, hsa-miR-519c-3p, hsa-miR-548ak,
hsa-miR-106a-5p, hsa-miR-548bb-3p, hsa-miR-3155a, hsa-miR-922, hsa-miR-3613-3p, hsa-miR-4257, hsa-miR-1225-3p, hsa-miR-6886-3p, hsa-miR-548i, hsa-miR-605-3p, hsa-miR-3183, hsa-miR-1305, hsa-miR-4646-5p, hsa-miR-1228-3p, hsa-miR-519d-3p, hsa-miR-7703, hsa-miR-135b-5p, hsa-miR-125b-2-3p, hsa-miR-6881-3p, hsa-miR-6883-5p, hsa-miR-6752-3p, hsa-miR-2114-3p, hsa-miR-4643, hsa-miR-1915-3p, hsa-miR-7109-5p,
hsa-miR-4433a-3p, hsa-miR-4465, hsa-miR-548e-3p, hsa-miR-34a-3p, hsa-miR-576-5p, hsa-miR-141-5p, hsa-miR-340-5p, hsa-miR-450a-2-3p, hsa-miR-802, hsa-miR-503-5p, hsa-miR-103b, hsa-miR-557, hsa-miR-4769-5p, hsa-miR-548az-3p, hsa-miR-4654, hsa-miR-4328, hsa-miR-4433b-3p, hsa-miR-6124, hsa-miR-3926, hsa-miR-215-5p, hsa-miR-548d-3p, hsa-miR-4252, hsa-miR-221-5p, hsa-miR-4750-3p, hsa-miR-588,
hsa-miR-204-3p, hsa-miR-186-3p, hsa-miR-4475, hsa-miR-7-5p, hsa-miR-548a-3p, hsa-miR-4536-5p, hsa-miR-548g-5p, hsa-miR-4712-3p, hsa-miR-1285-3p, hsa-miR-3190-5p, hsa-miR-301a-3p, hsa-miR-6738-5p, hsa-miR-4720-5p, hsa-miR-302d-3p, hsa-miR-520c-3p, hsa-miR-6079, hsa-miR-92b-3p, hsa-miR-548c-3p, hsa-miR-4796-3p, hsa-miR-3939, hsa-miR-4282, hsa-miR-4772-3p, hsa-miR-4689, hsa-miR-1976, hsa-miR-19a-3p,
hsa-miR-1229-3p, hsa-miR-452-3p, hsa-miR-558, hsa-miR-548c-5p, hsa-miR-6783-5p, hsa-miR-6734-3p, hsa-miR-4505, hsa-miR-3681-3p, hsa-miR-6815-5p, hsa-miR-892a, hsa-miR-4724-5p, hsa-miR-4492, hsa-miR-6867-5p, hsa-miR-186-5p, hsa-miR-135a-5p, hsa-miR-320b, hsa-miR-6506-5p, hsa-miR-548f-5p, hsa-miR-601, hsa-miR-6885-5p, hsa-miR-3120-5p, hsa-miR-3663-5p, hsa-let-7d-5p, hsa-miR-513c-5p, hsa-miR-6509-3p,
hsa-miR-410-3p, hsa-miR-4452, hsa-miR-6889-3p, hsa-miR-5580-5p, hsa-miR-1226-3p, hsa-miR-589-3p, hsa-miR-6514-3p, hsa-miR-1-3p, hsa-miR-4482-5p, hsa-miR-6720-5p, hsa-miR-22-3p, hsa-miR-940, hsa-miR-548z, hsa-miR-1237-3p, hsa-miR-372-5p, hsa-miR-6769a-3p, hsa-let-7g-5p, hsa-miR-492, hsa-miR-3689c, hsa-miR-4477b, hsa-let-7b-5p, hsa-miR-4275, hsa-miR-1266-3p, hsa-miR-1200, hsa-miR-381-3p,
hsa-miR-4264, hsa-miR-2681-5p, hsa-miR-6884-5p, hsa-miR-6878-3p, hsa-miR-939-3p, hsa-miR-548ag, hsa-miR-4789-3p, hsa-miR-6891-3p, hsa-miR-3074-5p, hsa-miR-183-3p, hsa-miR-6779-3p, hsa-miR-30e-3p, hsa-miR-4657, hsa-miR-210-3p, hsa-miR-4661-5p, hsa-miR-4757-5p, hsa-miR-6888-3p, hsa-miR-3689a-3p, hsa-miR-33a-3p, hsa-miR-379-5p, hsa-miR-4279, hsa-miR-199a-5p, hsa-miR-7152-5p, hsa-miR-130b-5p, hsa-miR-30d-5p,
hsa-miR-609, hsa-miR-4284, hsa-miR-374a-5p, hsa-miR-455-3p, hsa-miR-98-3p, hsa-miR-571, hsa-miR-6758-5p, hsa-miR-6795-5p, hsa-miR-193a-3p, hsa-miR-6501-3p, hsa-miR-1247-3p, hsa-miR-4781-3p, hsa-miR-4714-5p, hsa-miR-6778-3p, hsa-miR-33a-5p, hsa-miR-3184-3p, hsa-miR-3913-5p, hsa-miR-6089, hsa-miR-188-3p, hsa-miR-548j-3p, hsa-miR-6868-3p, hsa-miR-6845-3p, hsa-miR-3160-3p, hsa-miR-5583-5p, hsa-miR-8064,
hsa-miR-6848-5p, hsa-miR-6782-5p, hsa-miR-4726-3p, hsa-miR-4697-5p, hsa-miR-6831-5p, hsa-miR-761, hsa-miR-373-3p, hsa-miR-142-3p, hsa-miR-365a-5p, hsa-miR-769-5p, hsa-miR-214-3p, hsa-miR-5002-5p, hsa-miR-1252-5p, hsa-miR-3617-5p, hsa-miR-20a-5p, hsa-miR-4747-5p, hsa-miR-6891-5p, hsa-miR-1827, hsa-miR-6797-3p, hsa-miR-363-3p, hsa-miR-4423-3p, hsa-miR-550a-5p, hsa-miR-511-5p, hsa-miR-194-3p, hsa-miR-4515,
hsa-miR-548ah-5p, hsa-miR-338-5p, hsa-miR-650, hsa-miR-3622b-5p, hsa-miR-6500-3p, hsa-miR-874-3p, hsa-miR-4701-5p, hsa-miR-483-5p, hsa-miR-1233-5p, hsa-miR-1260b, hsa-miR-122-3p, hsa-miR-6746-5p, hsa-miR-103a-3p, hsa-miR-1227-3p, hsa-miR-4263, hsa-let-7i-5p, hsa-miR-6739-5p, hsa-miR-218-5p, hsa-miR-4793-5p, hsa-miR-5571-5p, hsa-miR-938, hsa-miR-6835-3p, hsa-miR-7162-3p, hsa-miR-1304-3p, hsa-miR-1252-3p,
hsa-miR-608, hsa-miR-27a-3p, hsa-miR-3128, hsa-miR-3943, hsa-miR-4797-3p, hsa-miR-329-3p, hsa-miR-548x-5p, hsa-miR-1275, hsa-miR-302b-5p, hsa-miR-4424, hsa-miR-27b-3p, hsa-miR-548t-5p, hsa-miR-155-5p, hsa-miR-4728-3p, hsa-miR-6768-3p, hsa-miR-6729-3p, hsa-miR-484, hsa-miR-6859-3p, hsa-miR-1271-3p, hsa-miR-6072, hsa-miR-652-3p, hsa-miR-139-5p, hsa-miR-18a-3p, hsa-miR-548ad-5p, hsa-miR-661,
hsa-miR-606, hsa-miR-548ai, hsa-miR-708-5p, hsa-miR-4758-5p, hsa-let-7b-3p, hsa-miR-3188, hsa-miR-3682-5p, hsa-miR-1248, hsa-miR-4722-5p, hsa-miR-5011-5p, hsa-miR-93-3p, hsa-miR-519b-3p, hsa-miR-18a-5p, hsa-miR-150-5p, hsa-miR-642b-3p, hsa-miR-10b-5p, hsa-miR-3065-3p, hsa-miR-6716-5p, hsa-miR-302c-3p, hsa-miR-4789-5p, hsa-miR-99a-5p, hsa-miR-628-3p, hsa-miR-5193, hsa-miR-1301-3p, hsa-miR-6507-3p,
hsa-miR-25-3p, hsa-miR-3649, hsa-miR-24-3p, hsa-miR-367-3p, hsa-miR-3652, hsa-miR-215-3p, hsa-miR-6847-3p, hsa-miR-34b-3p, hsa-miR-1343-3p, hsa-miR-4651, hsa-miR-4500, hsa-miR-1303, hsa-miR-6073, hsa-miR-4728-5p, hsa-miR-4784, hsa-miR-3123, hsa-miR-6807-5p, hsa-miR-3157-5p, hsa-miR-6811-5p, hsa-miR-4478, hsa-miR-8054, hsa-miR-500a-3p, hsa-miR-6803-5p, hsa-miR-378a-3p, hsa-miR-6733-5p,
hsa-miR-5186, hsa-miR-19b-3p, hsa-miR-3163, hsa-miR-5000-3p, hsa-miR-106b-3p, hsa-miR-1183, hsa-miR-4325, hsa-miR-1245b-3p, hsa-miR-302b-3p, hsa-miR-138-5p, hsa-miR-6730-5p, hsa-miR-331-5p, hsa-miR-4522, hsa-miR-3714, hsa-miR-29b-1-5p, hsa-miR-4268, hsa-miR-23b-3p, hsa-miR-5580-3p, hsa-miR-641, hsa-miR-6841-5p, hsa-miR-4457, hsa-let-7c-5p, hsa-miR-106a-3p, hsa-miR-29b-2-5p, hsa-miR-6821-3p,
hsa-miR-302e, hsa-miR-200a-3p, hsa-miR-194-5p, hsa-miR-4745-5p, hsa-miR-548w, hsa-miR-6511a-5p, hsa-miR-26a-5p, hsa-miR-4428, hsa-miR-4797-5p, hsa-miR-516b-3p, hsa-miR-3609, hsa-miR-5586-3p, hsa-miR-320a-3p, hsa-miR-3919, hsa-miR-6856-5p, hsa-miR-6770-5p, hsa-miR-29a-3p, hsa-miR-4691-3p, hsa-miR-548ar-3p, hsa-miR-762, hsa-miR-1197, hsa-miR-6798-5p, hsa-miR-2909, hsa-miR-513a-5p, hsa-miR-4755-3p,
hsa-miR-548av-3p, hsa-miR-8062, hsa-miR-3918, hsa-miR-34a-5p, hsa-miR-196a-3p, hsa-miR-6737-3p, hsa-miR-548ar-5p, hsa-miR-148b-3p, hsa-miR-183-5p, hsa-miR-23a-5p, hsa-miR-3150b-3p, hsa-miR-616-5p, hsa-let-7c-3p, hsa-miR-15b-5p, hsa-miR-6719-3p, hsa-miR-6516-5p, hsa-miR-6722-5p, hsa-miR-6736-3p, hsa-miR-6846-5p, hsa-miR-6894-5p, hsa-miR-8485, hsa-miR-1468-3p, hsa-miR-4446-3p, hsa-miR-4742-5p, hsa-let-7e-5p,
hsa-miR-3622a-3p, hsa-miR-550b-2-5p, hsa-miR-4693-3p, hsa-miR-28-5p, hsa-miR-942-5p, hsa-miR-548j-5p, hsa-miR-4768-3p, hsa-miR-548bb-5p, hsa-miR-5197-5p, hsa-miR-2276-5p, hsa-miR-34c-5p, hsa-miR-6824-5p, hsa-miR-664a-5p, hsa-miR-3174, hsa-miR-192-5p, hsa-miR-3130-5p, hsa-miR-4491, hsa-miR-6790-3p, hsa-miR-4278, hsa-miR-498-5p, hsa-miR-658, hsa-miR-23a-3p, hsa-miR-200b-3p, hsa-miR-193b-3p, hsa-miR-30c-5p,
hsa-miR-520b-3p, hsa-miR-1178-5p, hsa-miR-4460, hsa-miR-4307, hsa-miR-10a-5p, hsa-miR-93-5p, hsa-miR-5683, hsa-miR-6771-5p, hsa-miR-129-2-3p, hsa-miR-642a-3p, hsa-miR-1237-5p, hsa-miR-4668-5p, hsa-miR-6865-5p, hsa-miR-1193, hsa-miR-612, hsa-miR-6840-3p, hsa-miR-219a-1-3p, hsa-miR-651-3p, hsa-miR-520e-3p, hsa-miR-3924, hsa-miR-130b-3p, hsa-miR-4295, hsa-miR-548n, hsa-miR-1307-3p, hsa-miR-223-5p,
hsa-miR-301b-3p, hsa-miR-3135b, hsa-miR-6849-3p, hsa-miR-6800-3p, hsa-miR-548ac, hsa-miR-7855-5p, hsa-miR-597-5p, hsa-miR-4509, hsa-miR-3136-3p, hsa-miR-548h-3p, hsa-miR-6780a-5p, hsa-miR-5787, hsa-miR-891b, hsa-miR-4511, hsa-miR-885-5p, hsa-miR-6086, hsa-miR-27a-5p, hsa-miR-618, hsa-miR-6131, hsa-miR-4684-5p, hsa-miR-511-3p, hsa-miR-5008-5p, hsa-miR-296-3p, hsa-miR-4744, hsa-miR-3670,
hsa-miR-624-3p, hsa-miR-548f-3p, hsa-miR-6848-3p, hsa-miR-619-3p, hsa-miR-4794, hsa-miR-548l, hsa-miR-4795-5p, hsa-miR-1297, hsa-miR-4519, hsa-miR-5680, hsa-miR-3130-3p, hsa-miR-4649-3p, hsa-let-7f-5p, hsa-miR-6744-3p, hsa-miR-5588-5p, hsa-miR-548o-5p, hsa-miR-223-3p, hsa-miR-5001-5p, hsa-miR-323a-3p, hsa-miR-4260, hsa-miR-4517, hsa-miR-3614-5p, hsa-miR-514b-5p, hsa-miR-7851-3p, hsa-miR-4324,
hsa-miR-4793-3p, hsa-miR-548b-5p, hsa-miR-135a-3p, hsa-miR-580-5p, hsa-miR-16-5p, hsa-miR-4498, hsa-miR-148a-3p, hsa-miR-1207-3p, hsa-miR-371b-5p, hsa-miR-17-5p, hsa-miR-3671, hsa-miR-6513-3p, hsa-miR-6755-5p, hsa-miR-6769b-3p, hsa-miR-6789-5p, hsa-miR-6805-5p, hsa-miR-133a-5p, hsa-miR-3973, hsa-miR-377-5p, hsa-miR-6894-3p, hsa-miR-548az-5p, hsa-miR-4672, hsa-miR-1226-5p, hsa-miR-4768-5p, hsa-miR-6783-3p,
hsa-miR-6809-5p, hsa-miR-4472, hsa-let-7a-2-3p, hsa-miR-520d-3p, hsa-miR-6772-5p, hsa-miR-125b-5p, hsa-miR-128-3p, hsa-miR-3200-3p, hsa-miR-129-5p, hsa-miR-548u, hsa-miR-6876-5p, hsa-miR-302d-5p, hsa-miR-6870-3p, hsa-miR-4686, hsa-miR-455-5p, hsa-miR-4453, hsa-miR-205-5p, hsa-miR-6810-3p, hsa-miR-4495, hsa-miR-7856-5p, hsa-miR-548x-3p, hsa-miR-6829-3p, hsa-miR-6513-5p, hsa-miR-1245a, hsa-miR-372-3p,
hsa-miR-583, hsa-miR-6833-5p, hsa-miR-665, hsa-miR-130a-5p, hsa-miR-4673, hsa-miR-555, hsa-miR-5092, hsa-miR-5692a, hsa-miR-4318, hsa-miR-548aj-5p, hsa-miR-216a-3p, hsa-miR-548ab, hsa-miR-30b-5p, hsa-miR-100-5p, hsa-miR-6893-5p, hsa-miR-3169, hsa-miR-6776-5p, hsa-miR-3152-3p, hsa-miR-140-5p, hsa-miR-548av-5p, hsa-miR-373-5p, hsa-miR-4293, hsa-miR-4422, hsa-miR-3672, hsa-miR-548au-5p,
hsa-miR-5196-3p, hsa-miR-520h, hsa-miR-660-3p, hsa-miR-449b-3p, hsa-miR-454-3p, hsa-miR-5697, hsa-miR-6773-3p, hsa-miR-4778-3p, hsa-miR-633, hsa-miR-4642, hsa-miR-4645-5p, hsa-miR-331-3p, hsa-miR-3148, hsa-miR-532-3p, hsa-miR-4477a, hsa-miR-5572, hsa-miR-4670-3p, hsa-miR-577, hsa-miR-129-1-3p, hsa-miR-877-5p, hsa-miR-139-3p, hsa-miR-1236-5p, hsa-miR-513b-5p, hsa-miR-548k, hsa-miR-548aq-5p,
hsa-miR-107, hsa-miR-6858-5p, hsa-miR-548ae-5p, hsa-miR-4635, hsa-miR-325, hsa-miR-493-5p, hsa-miR-30b-3p, hsa-miR-580-3p, hsa-miR-3928-5p, hsa-miR-4799-5p, hsa-miR-4659b-3p, hsa-miR-6835-5p, hsa-miR-3187-5p, hsa-miR-603, hsa-miR-450a-1-3p, hsa-miR-450b-5p, hsa-miR-4499, hsa-miR-4435, hsa-miR-4538, hsa-miR-1304-5p, hsa-miR-3189-3p, hsa-miR-3612, hsa-miR-576-3p, hsa-miR-542-3p, hsa-miR-4330,
hsa-miR-125a-5p, hsa-miR-1277-5p, hsa-miR-4731-5p, hsa-miR-4447, hsa-miR-548d-5p, hsa-miR-4693-5p, hsa-miR-4765, hsa-miR-6727-3p, hsa-miR-1293, hsa-miR-1251-5p, hsa-miR-4427, hsa-miR-3187-3p, hsa-miR-20b-5p, hsa-miR-3680-3p, hsa-miR-3133, hsa-miR-5091, hsa-miR-6812-3p, hsa-miR-6070, hsa-miR-187-5p, hsa-miR-3135a, hsa-miR-127-5p, hsa-miR-6778-5p, hsa-miR-3143, hsa-miR-31-5p, hsa-miR-222-3p,
hsa-miR-3677-5p, hsa-miR-29b-3p, hsa-miR-3974, hsa-miR-516a-3p, hsa-miR-3646, hsa-miR-548s, hsa-miR-6869-5p, hsa-miR-2277-3p, hsa-miR-1913, hsa-miR-5087, hsa-miR-5591-3p, hsa-miR-3689b-3p, hsa-miR-574-5p, hsa-miR-196b-3p, hsa-miR-6125, hsa-miR-548ah-3p, hsa-miR-9-5p, hsa-miR-6852-5p, hsa-miR-6749-3p, hsa-miR-4641, hsa-miR-4323, hsa-miR-5582-5p, hsa-miR-190a-3p, hsa-miR-4699-3p, hsa-miR-6860,
hsa-miR-302c-5p, hsa-miR-92a-3p, hsa-miR-770-5p, hsa-miR-943, hsa-miR-324-3p, hsa-miR-6890-3p, hsa-miR-124-3p, hsa-miR-6892-3p, hsa-miR-6747-3p, hsa-miR-1306-5p, hsa-miR-4291, hsa-miR-548ay-5p, hsa-miR-4722-3p, hsa-miR-4432, hsa-miR-570-5p, hsa-miR-512-3p, hsa-miR-6801-3p, hsa-miR-7155-3p, hsa-miR-3666, hsa-miR-941, hsa-miR-216b-3p, hsa-miR-559, hsa-miR-6830-3p, hsa-miR-342-3p, hsa-miR-6806-3p,
hsa-miR-324-5p, hsa-miR-3190-3p, hsa-miR-6846-3p, hsa-miR-6768-5p, hsa-miR-4691-5p, hsa-miR-5008-3p, hsa-miR-7161-5p, hsa-miR-5194, hsa-miR-377-3p, hsa-miR-1184, hsa-miR-4799-3p, hsa-miR-590-3p, hsa-miR-1910-3p, hsa-miR-4682, hsa-miR-8079, hsa-miR-3177-5p, hsa-miR-4707-3p, hsa-miR-6510-3p, hsa-miR-548am-5p, hsa-miR-4668-3p, hsa-miR-4659a-3p, hsa-miR-6764-5p, hsa-miR-519a-3p, hsa-miR-6799-5p, hsa-miR-4483,
hsa-miR-1229-5p, hsa-miR-2467-3p, hsa-miR-132-3p, hsa-miR-365b-5p, hsa-miR-6512-3p, hsa-miR-4775, hsa-miR-1911-5p, hsa-miR-6792-3p, hsa-miR-6833-3p, hsa-miR-548m, hsa-miR-628-5p, hsa-miR-6512-5p, hsa-miR-504-5p, hsa-miR-548aw, hsa-miR-1238-5p, hsa-miR-181b-5p, hsa-miR-648, hsa-miR-4430, hsa-miR-548am-3p, hsa-miR-6885-3p, hsa-miR-202-3p, hsa-miR-551b-5p, hsa-miR-548y, hsa-miR-766-3p, hsa-miR-222-5p,
hsa-miR-3975, hsa-miR-7108-5p, hsa-miR-4634, hsa-miR-3606-5p, hsa-miR-4487, hsa-miR-1273h-5p, hsa-let-7g-3p, hsa-miR-3925-5p, hsa-miR-23b-5p, hsa-miR-4753-5p, hsa-miR-3121-3p, hsa-miR-3529-5p, hsa-miR-374c-3p, hsa-miR-548h-5p, hsa-miR-371a-5p, hsa-miR-6844, hsa-miR-6785-5p, hsa-miR-3153, hsa-miR-517-5p, hsa-miR-619-5p, hsa-let-7f-1-3p, hsa-miR-4638-5p, hsa-miR-32-5p, hsa-miR-6734-5p, hsa-miR-3122,
hsa-miR-3622b-3p, hsa-miR-5189-5p, hsa-miR-4476, hsa-miR-6742-3p, hsa-miR-548ba, hsa-miR-5089-5p, hsa-miR-423-5p, hsa-miR-5681b, hsa-miR-1324, hsa-miR-4458, hsa-miR-520g-3p, hsa-miR-3942-3p, hsa-miR-548as-5p, hsa-miR-30a-3p, hsa-miR-7162-5p, hsa-miR-3622a-5p, hsa-miR-302f, hsa-miR-6866-5p, hsa-miR-7106-5p, hsa-miR-7854-3p, hsa-miR-6753-5p, hsa-miR-744-5p, hsa-miR-4455, hsa-miR-548a-5p, hsa-miR-26b-5p,
hsa-miR-4488, hsa-miR-153-5p, hsa-miR-6818-5p, hsa-miR-670-3p, hsa-miR-3615, hsa-miR-3173-3p, hsa-miR-6779-5p, hsa-miR-8084, hsa-miR-4678, hsa-miR-106b-5p, hsa-miR-335-5p, hsa-miR-3184-5p, hsa-miR-5196-5p, hsa-miR-505-5p, hsa-miR-4451, hsa-miR-6134, hsa-miR-302a-3p, hsa-miR-595, hsa-miR-29c-3p, hsa-miR-299-5p, hsa-miR-1281, hsa-miR-4727-3p, hsa-miR-1236-3p, hsa-miR-7157-3p, hsa-miR-574-3p,
hsa-miR-1264, hsa-miR-3119, hsa-miR-548aq-3p, hsa-miR-23c, hsa-miR-548b-3p, hsa-miR-191-3p, hsa-miR-16-1-3p, hsa-miR-1912-3p, hsa-miR-5197-3p, hsa-miR-378a-5p, hsa-miR-543, hsa-miR-6823-3p, hsa-miR-5589-5p, hsa-miR-1296-3p, hsa-miR-328-5p, hsa-miR-6834-5p, hsa-miR-4711-3p, hsa-miR-877-3p, hsa-miR-3927-3p, hsa-miR-506-3p, hsa-miR-4481, hsa-miR-8055, hsa-miR-526b-3p, hsa-miR-1179, hsa-miR-1914-3p,
hsa-miR-6791-3p, hsa-miR-6843-3p, hsa-miR-1225-5p, hsa-miR-30e-5p, hsa-miR-548g-3p, hsa-miR-7160-5p, hsa-miR-6069, hsa-miR-1295b-5p, hsa-miR-4735-5p, hsa-miR-582-5p, hsa-miR-7977, hsa-miR-3929, hsa-miR-4496, hsa-miR-212-5p, hsa-miR-615-3p, hsa-miR-362-3p, hsa-miR-200c-3p, hsa-miR-6076, hsa-miR-3664-5p, hsa-miR-5693, hsa-miR-152-5p, hsa-miR-8073, hsa-miR-181a-5p, hsa-miR-4716-5p, hsa-miR-4723-3p,
hsa-miR-7110-3p, hsa-miR-3129-3p, hsa-miR-485-5p, hsa-miR-500b-3p, hsa-miR-8087, hsa-miR-25-5p, hsa-let-7a-5p, hsa-miR-508-5p, hsa-miR-4251, hsa-miR-4267, hsa-miR-4732-3p, hsa-miR-550a-3-5p, hsa-miR-507, hsa-miR-181d-5p, hsa-miR-149-3p, hsa-miR-6499-3p, hsa-miR-4320, hsa-miR-6077, hsa-miR-185-5p, hsa-miR-7109-3p, hsa-miR-149-5p, hsa-miR-548ap-5p, hsa-miR-3619-5p, hsa-miR-153-3p, hsa-miR-891a-3p,
hsa-miR-4474-3p, hsa-miR-20a-3p, hsa-miR-4470, hsa-miR-383-3p, hsa-miR-4766-3p, hsa-miR-548p, hsa-miR-6864-3p, hsa-miR-216b-5p, hsa-miR-6875-3p, hsa-miR-520a-3p, hsa-miR-6741-3p, hsa-miR-4485-5p, hsa-miR-98-5p, hsa-miR-30a-5p, hsa-miR-130a-3p, hsa-miR-6887-5p, hsa-miR-4696, hsa-miR-300, hsa-miR-493-3p, hsa-miR-544b, hsa-miR-4665-5p, hsa-miR-182-5p, hsa-miR-6809-3p, hsa-miR-4704-3p, hsa-miR-2276-3p,
hsa-miR-6825-5p, hsa-miR-2467-5p, hsa-miR-429, hsa-miR-145-5p, hsa-miR-1253, hsa-miR-3941, hsa-miR-6751-5p, hsa-miR-8069, hsa-miR-370-5p, hsa-miR-6847-5p, hsa-miR-1911-3p, hsa-miR-873-3p, hsa-miR-4436b-5p, hsa-miR-6511b-5p, hsa-miR-4798-5p, hsa-miR-6808-5p

microRNA set: damaged DNA binding (GO:0003684)
